Disease: isolated microphthalmia 8
Species: Homo sapiens
Database: Alliance of Genome Resources disease annotations
Description: An isolated microphthalmia characterized by bilateral severe microphthalmia autosomal recessive inheritance of that has material basis in homozygous mutation in the ALDH1A3 gene on chromosome 15q26.
Identifier: DOID:0060841
Synonyms: ALDH1A3-related condition; MCOP8
Parent terms: is a autosomal recessive disease; is a isolated microphthalmia
Evidence codes: IAGP association of genotype and phenotype

Associated genes (1):
- ALDH1A3 (aldehyde dehydrogenase 1 family member A3): implicated, IAGP
